PMC3196688-1755-8794-4-71-S3.DOC-1-inflammation LT Up
Homo sapiens, Enrichr library Rummagene signatures

Study: PMC3196688
Set type: gene sets mined from supplementary tables of open-access papers
Resource: https://rummagene.com/

Labelled up (95):
ADA, ADAM17, AQP9, AVIL, B4GALT1, BID, BPGM, CCL18, CCL2, CCL20, CCL3, CCL3L1, CCL3L3, CCL5, CCL7, CD40, CD44, CD47, CSF1, CTHRC1, CTSS, CXCL1, CXCL10, CXCL11, CXCL2,
CXCL3, CXCL5, CXCL6, CXCL9, CYP1B1, DUOX2, EBI3, FGF2, FSTL3, GABBR1, GAD1, GBP5, GZMA, GZMB, GZMH, ICAM1, IFITM1, IFITM3, IL1A, IL1B, IL1RN, IL7R, IRAK2, JAG1, JAK1,
JAK2, KRAS, LAMB3, LAP3, LCN2, LYN, MAP3K8, MARCKS, MMP12, MMP3, MMP7, MPZL1, NFKB1, NLRC5, NRCAM, NRP2, PDZK1IP1, PML, PSMA6, PSMB10, PSMB9, PTGS2, RNF19B, S100A9, SERPINB2,
SERPINB3, SERPINB4, SLPI, SNCAIP, SPHK1, SPX, STAT1, SYN1, TAP1, TAP2, TAPBP, TFPI2, TLR2, TNC, TNFAIP2, TNFAIP6, TNFRSF1B, TNIP1, TPBG, ZP3
